# bradykinin receptor activity

Organism: Xenopus tropicalis
Source: Gene Ontology annotations
Aspect: molecular function
Evidence codes: IEA electronic annotation

Combining with bradykinin to initiate a change in cell activity.

Genes annotated directly (1):
- bdkrb2 (bradykinin receptor B2): enables, IEA

Identifier: GO:0004947
Parent terms: is a G protein-coupled peptide receptor activity
